Organism: Homo sapiens
Source: miEAA, NPInter mature

microRNAs (4):
- hsa-miR-370-3p
- hsa-miR-431-5p
- hsa-miR-490-3p
- hsa-miR-6893-3p

microRNA set: RP11-441O15.3
